Organism: Drosophila melanogaster
Source: TFLink, small- and large-scale evidence

Targets (138):
- CG10237-RC
- CG3587 (uncharacterized protein)
- lft (lowfat)
- xit (xiantuan)
- Adk2 (Adenosine kinase 2)
- Sec61gamma (Sec61 gamma subunit)
- Cyp6a22 (Cytochrome P450 6a22)
- CG7943 (uncharacterized protein)
- Nup98-96 (Nucleoporin 98-96kD)
- Prp19 (Pre-RNA processing factor 19)
- SERCA (Sarco/endoplasmic reticulum Ca(2+)-ATPase)
- Mic26-27 (MICOS subunit 26/27)
- Shark (SH2 ankyrin repeat kinase)
- CG10237 (uncharacterized protein)
- CenB1A (Centaurin beta 1A)
- Ugt316A1 (UDP-glycosyltransferase family 316 member A1)
- zpg (zero population growth)
- CG34317-RA
- spas (spastin)
- Rexo5 (RNA exonuclease 5)
- CCKLR-17D3 (Cholecystokinin-like receptor at 17D3)
- Rich (RIC1 homolog)
- CG33941 (uncharacterized protein)
- Ythdf (YTH N6-methyladenosine RNA binding protein)
- Reph (Regulator of eph expression)
- chas (chascon)
- eIF5B-RB
- vlc (vulcan)
- RpS26 (Ribosomal protein S26)
- Sac1 (Sac1 phosphatase)
- gw (gawky)
- CG10555 (uncharacterized protein)
- CG3071 (uncharacterized protein)
- spn-A (spindle A)
- Galphaq (G protein alpha subunit q)
- CG15118 (uncharacterized protein)
- VhaPPA1-1 (Vacuolar H[+] ATPase PPA1 subunit 1)
- Vps45 (Vacuolar protein sorting 45)
- Pgant3 (Polypeptide N-Acetylgalactosaminyltransferase 3)
- mAcon1 (Mitochondrial aconitase 1)
- Chchd3 (Coiled-coil-helix-coiled-coil-helix domain containing 3)
- yrt (yurt)
- CG11597 (uncharacterized protein)
- Naus (Nausicaa)
- CG45086 (uncharacterized protein)
- CG5916 (uncharacterized protein)
- wde (windei)
- cenB1A-RB
- CG12237 (uncharacterized protein)
- eIF5B (eukaryotic translation initiation factor 5B)
- CG42542 (uncharacterized protein)
- CG9243
- Noa36 (Noa36)
- miple2 (midkine and pleiotrophin 2)
- RanGAP (Ran GTPase activating protein)
- Nek2 (Nek2)
- Pgant35A (Polypeptide N-acetylgalactosaminyltransferase 35A)
- temp (tempura)
- Myo31DF (Myosin 31DF)
- CG11679 (uncharacterized protein)
- CG9798
- SkpA (SKP1-related A)
- Tapdelta (Translocon-associated protein delta)
- Peritrophin-A (Peritrophin A)
- CG3223 (uncharacterized protein)
- CG2712 (uncharacterized protein)
- CG12935 (uncharacterized protein)
- fend (forked end)
- nesd (nessun dorma)
- sn (singed)
- CG1271 (uncharacterized protein)
- Miro (Mitochondrial Rho)
- CG8128 (uncharacterized protein)
- Nt5a (5' nucleotidase A)
- Gen (XPG-like endonuclease)
- mRpL11 (mitochondrial ribosomal protein L11)
- pan (pangolin)
- Dyrk3 (Dual-specificity tyrosine phosphorylation-regulated kinase 3)
- gry-RB
- HDAC3 (Histone deacetylase 3)
- CG5276 (uncharacterized protein)
- wech (wech)
- Srp54k (Signal recognition particle 54k)
- CG3156 (uncharacterized protein)
- Coq9 (Coenzyme Q9)
- ttm50 (tiny tim 50)
- CG13372
- CG6094 (uncharacterized protein)
- CG15111 (uncharacterized protein)
- CG15365 (uncharacterized protein)
- Psf1 (Partner of Sld Five 1)
- CG43346 (uncharacterized protein)
- Girdin (girdin)
- CG9747 (uncharacterized protein)
- Taf13 (TBP-associated factor 13)
- Ddx1 (Dead-box-1)
- bai (baiser)
- CG10274 (uncharacterized protein)
- gry (gryzun)
- CG11597-RA
- mbc-RA
- Rassf (Ras association family member)
- mbc (myoblast city)
- Ctr9 (Ctr9)
- CG45100 (uncharacterized protein)
- CtBP (C-terminal Binding Protein)
- Hexim (Hexamethylene bisacetamide inducible)
- Rpp14a (Ribonuclease P/MRP subunit p14 a)
- CG13886
- Cadps (Calcium-dependent secretion activator)
- CG15561 (uncharacterized protein)
- Tango5 (Transport and Golgi organization 5)
- Hrb98DE (Heterogeneous nuclear ribonucleoprotein at 98DE)
- CG8206 (uncharacterized protein)
- CG7950 (uncharacterized protein)
- rswl (roswell)
- Sfxn2 (Sideroflexin 2)
- CG18273 (uncharacterized protein)
- Nf-YC (Nuclear factor Y-box C)
- Hmt4-20 (Histone methyltransferase 4-20)
- Rcc1 (Regulator of chromosome condensation 1)
- CG8204 (uncharacterized protein)
- fal (falten)
- Hcs (Holocarboxylase synthetase)
- Hs2st (Heparan sulfate 2-O-sulfotransferase)
- Kpc1 (Kip1 ubiquitination-promoting complex subunit 1)
- armi (armitage)
- RpL32 (Ribosomal protein L32)
- CG32276 (uncharacterized protein)
- MnM (myomesin and myosin binding protein)
- LRR (Leucine-rich repeat)
- CG11052 (uncharacterized protein)
- RpL24-like (Ribosomal protein L24-like)
- CG6891 (uncharacterized protein)
- CG5946 (uncharacterized protein)
- HtrA2 (HTRA2-related serine protease)
- kibra (kibra)
- Rho1 (Rho1)

Transcription factor: ash2 (absent, small, or homeotic discs 2)
